microRNA set: SCYL2
Species: Homo sapiens
Database: miEAA, miRTarBase mature

microRNAs (1):
hsa-miR-92a-3p
